Toll signaling pathway
Macaca mulatta, Gene Ontology annotations

The series of molecular signals initiated by an extracellular ligand binding to the receptor Toll on the surface of a target cell, and ending with the regulation of a downstream cellular process, e.g. transcription.

Identifier: GO:0008063
Synonyms: Tl signaling pathway; Tl signalling pathway; Toll signalling pathway
Parent terms: is a cell surface receptor signaling pathway
Aspect: biological process
Evidence codes: IBA biological aspect of ancestor; IEA electronic annotation

Genes annotated directly (1):
- TRAF3 (TNF receptor associated factor 3): involved in, IEA

Genes annotated directly: involved in, IBA (6):
IRAK1, IRAK2, MYD88, PALM3, IRAK4, IRAK3
